# Pediculus capitis infestation

Organism: Homo sapiens
Source: DisGeNET, all sources
Class: Disease or Syndrome

Score below 0.1, mostly text-mined (6):
- MT-CO1 (mitochondrially encoded cytochrome c oxidase I)
- MT-CYB (mitochondrially encoded cytochrome b)
- KDR (kinase insert domain receptor)
- MT-TS1 (mitochondrially encoded tRNA serine 1 (UCN))
- WDHD1 (WD repeat and HMG-box DNA binding protein 1)
- TMC6 (transmembrane channel like 6)

UMLS: C0030757
